GO term: neuron fate commitment
Species: Bos taurus
Database: Gene Ontology annotations
Description: The process in which the developmental fate of a cell becomes restricted such that it will develop into a neuron.
Identifier: GO:0048663
Synonyms: neuron lineage restriction; neuronal lineage restriction
Parent terms: is a cell fate commitment; part of neuron differentiation
Child terms with annotated genes: noradrenergic neuron fate commitment (1); forebrain neuron fate commitment (1); neuron fate specification (10); ventral spinal cord interneuron fate commitment (1)
Aspect: biological process
Evidence codes: IBA biological aspect of ancestor; IEA electronic annotation; ISS sequence or structural similarity

Genes annotated directly (6):
- MYT1L (myelin transcription factor 1 like): involved in, IEA
- CHRD (chordin): involved in, IEA
- ATOH7 (atonal bHLH transcription factor 7): involved in, IBA
- ID2 (inhibitor of DNA binding 2): acts upstream of, ISS
- EPOP (elongin BC and polycomb repressive complex 2 associated protein): involved in, IBA
- ASCL1 (achaete-scute family bHLH transcription factor 1): involved in, IEA

Further genes annotated to more specific terms (9):
- A0A3Q1M683
- DLL1 (delta like canonical Notch ligand 1)
- ISL1 (ISL LIM homeobox 1)
- ISL2 (ISL LIM homeobox 2)
- LMO4 (LIM domain only 4)
- MNX1 (motor neuron and pancreas homeobox 1)
- POU4F1 (POU class 4 homeobox 1)
- PRDM12 (PR/SET domain 12)
- TBR1 (T-box brain transcription factor 1)
